PC(14:1(9Z)/22:5(4Z,7Z,10Z,13Z,16Z))
Homo sapiens, Harmonizome dataset HMDB Metabolites of Enzymes

Link: http://www.hmdb.ca/metabolites/HMDB07923
Set type: metabolite
Association: protein-metabolite associations by manual literature curation
Measurement: association by literature curation

Genes (77):
ATP8B3, PLA2G12A, MOGAT2, PLA2G4D, PITPNM3, PLD3, PITPNM1, CLC, PLA2G3, PLA2G2F, PLD6, ATP10D, PLD4, PLCD3, ATP11B, PLA2G4A, LPCAT2, CHPT1, LCAT, PLA2G2C, ATP10A, ATP9A, PLTP, ATP8A1, LPCAT3,
PLA2G15, PLSCR5, ARFGAP1, LRAT, SGMS2, PEBP4, SGMS1, ATP8A2, PCYT1B, PITPNA, PLA2G4F, PLA2G10, PTDSS1, PLA2G6, PLA2G4C, PLA2G2D, PLA2G12B, LPCAT1, PITPNM2, ATP11C, BDH1, PEBP1, CHKA, ATP8B2, CEPT1,
ATP8B4, ATP8B1, PCTP, LYPLA1, SCGB1A1, ATP11A, ABCB4, PLA2G2E, PLA2G5, APOA5, PLSCR3, PLSCR1, PLD1, PLA2G4B, PLD2, PLSCR2, PCYT1A, PLA2G4E, PLA2G1B, PLSCR4, PLB1, PNPLA6, ATP10B, PEMT, PITPNB,
PLA2G2A, LYPLA2
